Gene list: carbohydrate phosphorylation (GO:0046835)
Species: Danio rerio
Database: FishEnrichr library GO Biological Process GeneRIF Predicted zscore
Set type: genes predicted for the term from their co-expression with genes already linked to it

Genes (78):
abrab, aicda, appa, appb, asic1a, atp6v0cb, atp6v1aa, atp6v1b2b, atp6v1h, avpr1ab, c1qtnf4, cacna1ab, cdk5r1b, cds2, celf2, clcn2b, clstn1, cnr1, cyp19a1a, cyp21a2, diras1a, diras1b, dner, draxina, elavl4,
elovl4a, elovl5, fez1, fgf1a, fgf23, flot1a, gabrb2a, gcgrb, gpr151, hsp70.3, hsp90aa1.2, ifng1r, kctd12.1, kidins220b, kif1b, kif5aa, ldb2a, lhx2b, lmo4b, lmx1bb, LOC100149700, lurap1, ly86, msi2b, mul2,
ndr2, npas4a, nr4a3, nr5a1a, nsfa, pcdh15a, per1b, plxna2, plxnb2b, pou4f2, prkcz, pth4, rac3b, scube1, sema6a, sim1a, slc4a1b, slit2, spred2b, stmn4, tcf7l2, tmem41b, twsg1a, vamp2, zic1,
zic2a, zic3, zic4
